# endometriosis of uterus

Organism: Rattus norvegicus
Source: Alliance of Genome Resources disease annotations
Evidence codes: IEA electronic annotation

A uterine disease that is characterized by the presence of endometrial tissue grows outside of the endometrium, such as into the myometrium.

Associated genes (3):
- Dnmt1 (DNA methyltransferase 1): marker via orthology, IEA based on DNMT1 (Hsa)
- Dnmt3a (DNA methyltransferase 3 alpha): marker via orthology, IEA based on DNMT3A (Hsa)
- Dnmt3b (DNA methyltransferase 3 beta): marker via orthology, IEA based on DNMT3B (Hsa)

Identifier: DOID:288
Synonyms: adenomyosis; endometriosis interna; endometriosis of myometrium; myometrium endometriosis; uterine adenomyosis
Parent terms: is a endometriosis; is a uterine disease
